Organism: Homo sapiens
Source: Harmonizome dataset GeneRIF Biological Term Annotations
Set type: biological term
Association: gene-biological term associations from literature-supported statements describing functions of genes
Measurement: association by literature curation

Genes (35):
CRH, TLR4, ANXA2, GSTT1, BMP2, LGALS1, PLAU, FOXO4, IL1B, SOD2, CD163, IL6, TREM1, INHBA, HMGB1, ADRB3, TLR2, ADAM17, IL33R, CRP, MMP9, TNF, ST2, CXCL8, CCL2,
RELA, DEFB103B, CSF2, AGER, MMP8, IL33, PTX3, ADM, LTA, CYP1A1

Set: chorioamnionitis
A placenta disease that is an inflammation of the fetal membranes (amnion and chorion) due to a bacterial infection. (Human Disease Ontology, DOID_0050697)
